Organism: Mus musculus
Source: miEAA, MNDR precursor

microRNAs (1):
- mmu-mir-134

microRNA set: Epilepsy temporal lobe
